# abnormal bending of anterior-posterior axis

Organism: Xenopus tropicalis
Source: Xenbase phenotype annotations

Any abnormal bending of the anterior-posterior axis.

Genes whose perturbation gives this phenotype (18):
- lefty1 (left-right determination factor 1): morpholino injection PMID:17112317
- ywhae (tyrosine 3-monooxygenase/tryptophan 5-monooxygenase activation protein epsilon): morpholino injection PMID:17112317
- rxrb (retinoid X receptor beta): morpholino injection PMID:17112317
- ext1 (exostosin glycosyltransferase 1): morpholino injection PMID:17112317
- fsaf1 (40S small subunit processome assembly factor 1): morpholino injection PMID:17112317
- ywhab (tyrosine 3-monooxygenase/tryptophan 5-monooxygenase activation protein beta): morpholino injection PMID:17112317
- mfge8 (milk fat globule-EGF factor 8 protein): morpholino injection PMID:17112317
- celsr1 (cadherin EGF LAG seven-pass G-type receptor 1): morpholino injection PMID:17112317
- heatr5b (HEAT repeat containing 5B): morpholino injection PMID:17112317
- znf674 (zinc finger protein 674): morpholino injection PMID:17112317
- aurka (aurora kinase A): morpholino injection PMID:17112317
- pced1a (PC-esterase domain containing 1A): morpholino injection PMID:17112317
- tgif2 (TGFB induced factor homeobox 2): morpholino injection PMID:17112317
- tbxt (T-box transcription factor T): morpholino injection PMID:17112317
- wnt5b (Wnt family member 5B): morpholino injection PMID:17112317
- calhm2 (calcium homeostasis modulator 2): morpholino injection PMID:17112317
- zmynd11 (zinc finger MYND-type containing 11): morpholino injection PMID:17112317
- arid4a (AT-rich interaction domain 4A): morpholino injection PMID:17112317

Identifier: XPO:0103699
Synonyms: abnormally bending anterior-posterior axis
